Organism: Homo sapiens
Source: Harmonizome dataset GeneRIF Biological Term Annotations
Set type: biological term
Association: gene-biological term associations from literature-supported statements describing functions of genes
Measurement: association by literature curation

Genes (12):
- ITGAM (integrin subunit alpha M)
- VAPB (VAMP associated protein B and C)
- FOXP3 (forkhead box P3)
- CFTR (CF transmembrane conductance regulator)
- NPPB (natriuretic peptide B)
- CD14 (CD14 molecule)
- CYP2C9 (cytochrome P450 family 2 subfamily C member 9)
- F5 (coagulation factor V)
- CRP (C-reactive protein)
- VKORC1 (vitamin K epoxide reductase complex subunit 1)
- FABP4 (fatty acid binding protein 4)
- ITGB2 (integrin subunit beta 2)

Set: physicians
